autosomal recessive intellectual developmental disorder 50
Mus musculus, Alliance of Genome Resources disease annotations

An autosomal recessive intellectual developmental disorder that has material basis in homozygous mutation in the EDC3 gene on chromosome 15q24.

Identifier: DOID:0081213
Synonyms: EDC3-RELATED CONDITION; INTELLECTUAL DISABILITY, AUTOSOMAL RECESSIVE 50; Mental Retardation, Autosomal Recessive 50; MRT50
Parent terms: is a autosomal recessive intellectual developmental disorder
Evidence codes: IEA electronic annotation

Associated genes (1):
- Edc3 (enhancer of mRNA decapping 3): implicated via orthology, IEA based on EDC3 (Hsa)
